Gene list: GOBP_LIPOPROTEIN_BIOSYNTHETIC_PROCESS
Species: Homo sapiens
Database: MSigDB 2026.2.Hs, GO biological process
Description: lipoprotein biosynthetic process
Exact source: GO:0042158

Members (44):
- ABCA1 (ATP binding cassette subfamily A member 1)
- ALOX12B (arachidonate 12-lipoxygenase, 12R type)
- APOE (apolipoprotein E)
- ATG101 (autophagy related 101)
- ATG13 (autophagy related 13)
- ATG16L1 (autophagy related 16 like 1)
- ATG7 (autophagy related 7)
- CLIP3 (CAP-Gly domain containing linker protein 3)
- GLUL (glutamate-ammonia ligase)
- GOLGA7 (golgin A7)
- GPLD1 (glycosylphosphatidylinositol specific phospholipase D1)
- HHATL (hedgehog acyltransferase like)
- IRGM (immunity related GTPase M)
- MBOAT4 (membrane bound ghrelin O-acyltransferase MBOAT4)
- NMT1 (N-myristoyltransferase 1)
- NMT2 (N-myristoyltransferase 2)
- PIK3C3 (phosphatidylinositol 3-kinase catalytic subunit type 3)
- PORCN (porcupine O-acyltransferase)
- PPM1A (protein phosphatase, Mg2+/Mn2+ dependent 1A)
- PPM1B (protein phosphatase, Mg2+/Mn2+ dependent 1B)
- RAB3GAP1 (RAB3 GTPase activating protein catalytic subunit 1)
- RAB3GAP2 (RAB3 GTPase activating non-catalytic protein subunit 2)
- RABL3 (RAB, member of RAS oncogene family like 3)
- RB1CC1 (RB1 inducible coiled-coil 1)
- SELENOK (selenoprotein K)
- SVIP (small VCP interacting protein)
- UGCG (UDP-glucose ceramide glucosyltransferase)
- ULK1 (unc-51 like autophagy activating kinase 1)
- ZDHHC11 (zDHHC palmitoyltransferase 11)
- ZDHHC12 (zDHHC palmitoyltransferase 12)
- ZDHHC14 (zDHHC palmitoyltransferase 14)
- ZDHHC15 (zDHHC palmitoyltransferase 15)
- ZDHHC17 (zDHHC palmitoyltransferase 17)
- ZDHHC18 (zDHHC palmitoyltransferase 18)
- ZDHHC19 (zDHHC palmitoyltransferase 19)
- ZDHHC2 (zDHHC palmitoyltransferase 2)
- ZDHHC21 (zDHHC palmitoyltransferase 21)
- ZDHHC22 (zDHHC palmitoyltransferase 22)
- ZDHHC23 (zDHHC palmitoyltransferase 23)
- ZDHHC3 (zDHHC palmitoyltransferase 3)
- ZDHHC5 (zDHHC palmitoyltransferase 5)
- ZDHHC7 (zDHHC palmitoyltransferase 7)
- ZDHHC8 (zDHHC palmitoyltransferase 8)
- ZDHHC9 (zDHHC palmitoyltransferase 9)
